Gene list: Arginine biosynthesis
Species: Caenorhabditis elegans
Database: WormEnrichr library KEGG 2019
Set type: genes taking part in a curated pathway

Genes (17):
gdh-1, C10C5.5, got-2.2, C32F10.8, glna-2, gln-1, C10C5.3, gln-3, got-1.2, C06A6.4, got-2.1, glna-3, gln-5, C10C5.4, gln-2, gln-6, glna-1
